neuromedin B receptor binding
Homo sapiens, Gene Ontology annotations

Binding to a neuromedin B receptor.

Identifier: GO:0031710
Parent terms: is a bombesin receptor binding
Aspect: molecular function
Evidence codes: IBA biological aspect of ancestor; IEA electronic annotation

Genes annotated directly (1):
- NMB (neuromedin B): enables, IBA; IEA
